Organism: Dictyostelium discoideum
Source: Gene Ontology annotations
Aspect: molecular function
Evidence codes: IBA biological aspect of ancestor; IDA direct assay; ISS sequence or structural similarity

Genes annotated directly (4):
- DDB_G0267918 (hypothetical protein): enables, IBA
- rps10 (40S ribosomal protein S10): enables, IDA PMID:7916591
- rps4 (40S ribosomal protein S4): enables, IDA PMID:7916591
- xpr1 (EXS domain-containing protein): enables, ISS

GO term: inositol hexakisphosphate binding
Binding to inositol hexakisphosphate.
Identifier: GO:0000822
Synonyms: InsP6 binding; IP6 binding
Parent terms: is a anion binding; is a alcohol binding
